HSD3B7
Homo sapiens, Harmonizome dataset Pathway Commons Protein-Protein Interactions

hydroxy-delta-5-steroid dehydrogenase, 3 beta- and steroid delta-isomerase 7. This gene encodes an enzyme which is involved in the initial stages of the synthesis of bile acids from cholesterol and a member of the short-chain dehydrogenase/reductase superfamily. The encoded protein is a membrane-associated endoplasmic reticulum protein which is active against 7-alpha hydrosylated sterol substrates. Mutations in this gene are associated with a congenital bile acid synthesis defect which leads to neonatal cholestasis, a form of progressive liver disease. Multiple transcript variants encoding different isoforms have been found for this gene. [provided by RefSeq, Dec 2008] (NCBI Entrez Gene Database, 80270)

Link: http://www.ncbi.nlm.nih.gov/gene/80270
Set type: interacting protein
Association: protein-protein associations from low-throughput or high-throughput protein-protein interaction data
Measurement: association by data aggregation

Genes (4):
- DAPP1 (dual adaptor of phosphotyrosine and 3-phosphoinositides 1)
- ICAM1 (intercellular adhesion molecule 1)
- PYGL (glycogen phosphorylase L)
- UBC (ubiquitin C)
